Organism: Homo sapiens
Source: Rat Genome Database disease ontology annotations
Evidence codes: IAGP association of genotype and phenotype

Genes annotated directly (1):
- UGGT1 (UDP-glucose glycoprotein glucosyltransferase 1): IAGP from ClinVar; IAGP from OMIM; IAGP from ClinVar PMID:25741868

Disease: Congenital disorder of glycosylation, type IICC
A congenital disorder of glycosylation caused by homozygous or compound heterozygous mutation in the UGGT1 gene on chromosome 2q14.
Identifier: DOID:9009399
Synonyms: CDG2CC; CDG IIcc; CDGIICC
Parent terms: is a congenital disorder of glycosylation type II
